Organism: Rattus norvegicus
Source: miRDB v6.0
Method: targets predicted by MirTarget, scored from 50 to 100; a score above 80 is most likely real

Predicted targets, score 80 to 90 (106):
- Tbpl1 (TATA-box binding protein like 1)
- Ubp1 (upstream binding protein 1)
- Rad21 (RAD21 cohesin complex component)
- Grb10 (growth factor receptor bound protein 10)
- Ttc4 (tetratricopeptide repeat domain 4)
- Cdc40 (cell division cycle 40)
- Abtb2 (ankyrin repeat and BTB domain containing 2)
- Bcl2l11 (Bcl2-like 11)
- Palb2 (partner and localizer of BRCA2)
- Scamp2 (secretory carrier membrane protein 2)
- Carm1 (coactivator-associated arginine methyltransferase 1)
- Hook1 (hook microtubule-tethering protein 1)
- B4galt1 (beta-1,4-galactosyltransferase 1)
- Il1a (interleukin 1 alpha)
- Rabgef1 (RAB guanine nucleotide exchange factor 1)
- Chmp1b (charged multivesicular body protein 1B)
- Ythdf3 (YTH N6-methyladenosine RNA binding protein F3)
- Tmeff1 (transmembrane protein with EGF-like and two follistatin-like domains 1)
- Txndc12 (thioredoxin domain containing 12)
- Wwc2 (WW and C2 domain containing 2)
- C2cd5 (C2 calcium-dependent domain containing 5)
- Cxcl10 (C-X-C motif chemokine ligand 10)
- Clvs1 (clavesin 1)
- Klf6 (KLF transcription factor 6)
- Vrk3 (VRK serine/threonine kinase 3)
- Lrrc32 (leucine rich repeat containing 32)
- Tnfaip1 (TNF alpha induced protein 1)
- Ly49s5 (Ly49 stimulatory receptor 5)
- Mybl1 (MYB proto-oncogene like 1)
- Cul3 (cullin 3)
- Ppp1r2 (protein phosphatase 1, regulatory (inhibitor) subunit 2)
- Birc6 (baculoviral IAP repeat-containing 6)
- Zfp280d (zinc finger protein 280D)
- Dek (DEK proto-oncogene)
- Sema4g (semaphorin 4G)
- Msantd3 (Myb/SANT DNA binding domain containing 3)
- Rassf2 (Ras association domain family member 2)
- Sel1l (SEL1L adaptor subunit of SYVN1 ubiquitin ligase)
- Ppp3r1 (protein phosphatase 3, regulatory subunit B, alpha)
- Heca (HECA ribonucleoprotein granule regulator)
- Tcerg1 (transcription elongation regulator 1)
- Ano1 (anoctamin 1)
- Tspan13 (tetraspanin 13)
- Zfp867 (zinc finger protein 867)
- Derl1 (derlin 1)
- Klhl29 (kelch-like family member 29)
- Ipmk (inositol polyphosphate multikinase)
- Poglut3 (protein O-glucosyltransferase 3)
- Ifi44 (interferon-induced protein 44)
- Zbtb43 (zinc finger and BTB domain containing 43)
- Ralgapb (Ral GTPase activating protein non-catalytic subunit beta)
- Ly86 (lymphocyte antigen 86)
- Gpr22 (G protein-coupled receptor 22)
- Zdhhc7 (zDHHC palmitoyltransferase 7)
- Dnajc21 (DnaJ heat shock protein family (Hsp40) member C21)
- Cluh (CLUH binding protein of NUMT mRNA)
- Igf2bp2 (insulin-like growth factor 2 mRNA binding protein 2)
- Gpsm1 (G-protein signaling modulator 1)
- Fbxo33 (F-box protein 33)
- Klf15 (KLF transcription factor 15)
- Mfsd6 (major facilitator superfamily domain containing 6)
- Rsph14 (radial spoke head 14 homolog)
- Samhd1 (SAM and HD domain containing deoxynucleoside triphosphate triphosphohydrolase 1)
- Atp2b2 (ATPase plasma membrane Ca2+ transporting 2)
- Hsp90b1 (heat shock protein 90 beta family member 1)
- Cd226 (CD226 molecule)
- Epc2 (enhancer of polycomb 2)
- Cntn4 (contactin 4)
- Tcf7l2 (transcription factor 7 like 2)
- Taf9b (TATA-box binding protein associated factor 9b)
- Cnot6l (CCR4-NOT transcription complex, subunit 6-like)
- B3galt5 (Beta-1,3-galactosyltransferase 5)
- Bmp5 (bone morphogenetic protein 5)
- Six4 (SIX homeobox 4)
- Lsm14a (LSM14A mRNA processing body assembly factor)
- Tm9sf4 (transmembrane 9 superfamily member 4)
- Rassf1 (Ras association domain family member 1)
- Wnk1 (WNK lysine deficient protein kinase 1)
- Pbsn (probasin)
- Per2 (period circadian regulator 2)
- Tnfrsf11b (TNF receptor superfamily member 11B)
- Usp42 (ubiquitin specific peptidase 42)
- Pnisr (PNN interacting serine and arginine rich protein)
- E2f7 (E2F transcription factor 7)
- Mb21d2 (Mab-21 domain containing 2)
- Ccnj (cyclin J)
- Phlda1 (pleckstrin homology-like domain, family A, member 1)
- Sec24c (SEC24 homolog C, COPII component)
- Lats1 (large tumor suppressor kinase 1)
- Ptpn4 (protein tyrosine phosphatase, non-receptor type 4)
- S1pr1 (sphingosine-1-phosphate receptor 1)
- Sim1 (SIM bHLH transcription factor 1)
- Reck (reversion-inducing-cysteine-rich protein with kazal motifs)
- Arl13b (ARF like GTPase 13B)
- Xpo7 (exportin 7)
- Cdc42bpa (CDC42 binding protein kinase alpha)
- Lmo1 (LIM domain only 1)
- Lin28a (lin-28 RNA binding posttranscriptional regulator A)
- Cdon (cell adhesion associated, oncogene regulated)
- Mitf (melanocyte inducing transcription factor)
- Tnf (tumor necrosis factor)
- Tmed4 (transmembrane p24 trafficking protein 4)
- Hdip1 (HDAC and MIER1 interacting protein 1)
- Kank1 (KN motif and ankyrin repeat domains 1)
- Cttnbp2nl (CTTNBP2 N-terminal like)
- Nipal4 (NIPA-like domain containing 4)

Predicted targets, score 90 to 100 (67):
Ppfia1 Zbtb4 Slc7a11 Sp100 Spire1 Slc9a3 Esm1 Gabra1 Trim2 Sik3 Ubl3 Ube2b Mmp14 Slitrk1 Hopx Gata6 Usp33 Trak1 Prox1 Mageb16 Crebrf Scd Gls Entpd6 Golga1
Tnpo1 Zfp286a Slf2 Mier3 Plcl2 Nexmif Ppm1b Prkcd Spp1 Dlg2 Tmem165 Acsl4 Zic2 Cbx7 Pcdha4 Tada2b Prtg Zfp36l2 Rbbp7 Htr1f Epha4 Cyp7a1 Pi4k2b Fign Phf20l1
Morc3 Rnmt Lrba Patl1 Nova1 Ccp110 Nfat5 Pdap1 Srsf7 Nln Man2a1 Ttc39b Tm6sf1 Rnf34 Spry4 Pabir2 Gskip

microRNA: rno-miR-181b-5p
